skeletal muscle fiber development
Rattus norvegicus, Gene Ontology annotations

The process whose specific outcome is the progression of the skeletal muscle fiber over time, from its formation to the mature structure. Muscle fibers are formed by the maturation of myotubes. They can be classed as slow, intermediate/fast or fast.

Identifier: GO:0048741
Synonyms: skeletal muscle fibre development; skeletal myofiber development; skeletal myofibre development
Parent terms: is a myotube cell development; part of skeletal muscle tissue development
Child terms with annotated genes: neuromuscular junction development, skeletal muscle fiber (3)
Aspect: biological process
Evidence codes: IBA biological aspect of ancestor; IEA electronic annotation; ISO sequence orthology; ISS sequence or structural similarity

Genes annotated directly (10):
- Acta1 (actin, alpha 1, skeletal muscle): involved in, ISS; ISO
- Cav2 (caveolin 2): acts upstream of or within, ISO | involved in, ISS
- Klhl40 (kelch-like family member 40): acts upstream of or within, ISO | involved in, IBA; IEA; ISO
- Lmod3 (leiomodin 3): involved in, IEA; ISO
- Myorg (myogenesis regulating glycosidase): acts upstream of or within, ISO | involved in, IBA; IEA; ISO
- Plec (plectin): involved in, ISO
- Ppp3ca (protein phosphatase 3 catalytic subunit alpha): acts upstream of or within, ISO | involved in, ISS; ISO
- Ppp3cb (protein phosphatase 3 catalytic subunit beta): involved in, ISS; ISO
- Ryr1 (ryanodine receptor 1): involved in, ISS; ISO
- Selenon (selenoprotein N): acts upstream of or within, ISO | involved in, IBA

Genes annotated directly: acts upstream of or within, ISO (20):
- Spg11 (SPG11 vesicle trafficking associated, spatacsin)
- Myog (myogenin)
- Cacna1s (calcium voltage-gated channel subunit alpha1 S)
- Homer1 (homer scaffold protein 1)
- Col6a1 (collagen type VI alpha 1 chain)
- Kel (Kell metallo-endopeptidase (Kell blood group))
- Bin3 (bridging integrator 3)
- Gpx1 (glutathione peroxidase 1)
- Myod1 (myogenic differentiation 1)
- Ark2n (arkadia (RNF111) N-terminal like PKA signaling regulator 2N)
- Stac3 (SH3 and cysteine rich domain 3)
- Xk (X-linked Kx blood group antigen, Kell and VPS13A binding protein)
- Large1 (LARGE xylosyl- and glucuronyltransferase 1)
- Smo (smoothened, frizzled class receptor)
- P2rx2 (purinergic receptor P2X 2)
- Ski (Ski proto-oncogene)
- Dner (delta/notch-like EGF repeat containing)
- Rcan1 (regulator of calcineurin 1)
- Nfatc3 (nuclear factor of activated T-cells 3)
- Wnt10b (Wnt family member 10B)

Further genes annotated to more specific terms (3):
- Pmp22 (peripheral myelin protein 22)
- Cntnap2 (contactin associated protein 2)
- Cntnap1 (contactin associated protein 1)
